# post-translational protein targeting to membrane, translocation

Organism: Candida albicans SC5314
Source: Gene Ontology annotations
Aspect: biological process
Evidence codes: IBA biological aspect of ancestor

The process in which a protein translocates through the ER membrane posttranslationally.

Genes annotated directly: involved in, IBA (6):
CAALFM_C306750WA, CAALFM_C404440WA, SEC62, CAALFM_CR01490CA, SSH1, SEC61

Identifier: GO:0031204
Synonyms: posttranslational protein membrane targeting, translocation; posttranslational protein targeting to membrane, translocation; protein translocation during posttranslational protein targeting to membrane
Parent terms: is a intracellular protein transmembrane transport; part of post-translational protein targeting to endoplasmic reticulum membrane
